# MELAS Syndrome

Organism: Homo sapiens
Source: Comparative Toxicogenomics Database

Marker or mechanism genes (22):
- MT-ND5 (mitochondrially encoded NADH dehydrogenase 5): OMIM 540000
- MT-TS1 (mitochondrially encoded tRNA serine 1 (UCN)): PMID 17894844
- SOD1 (superoxide dismutase 1): PMID 11907800
- SOD2 (superoxide dismutase 2): PMID 11907800
- MT-CO1 (mitochondrially encoded cytochrome c oxidase I): OMIM 540000
- IL1B (interleukin 1 beta): PMID 7979221
- MT-TH (mitochondrially encoded tRNA histidine): OMIM 540000
- MT-TK (mitochondrially encoded tRNA lysine): OMIM 540000
- MT-TC (mitochondrially encoded tRNA cysteine): OMIM 540000
- MT-TL1 (mitochondrially encoded tRNA leucine 1 (UUA/G)): PMID 17018649, 19027590
- MT-ND1 (mitochondrially encoded NADH dehydrogenase 1): OMIM 540000
- MT-CO3 (mitochondrially encoded cytochrome c oxidase III): OMIM 540000
- IL1A (interleukin 1 alpha): PMID 7979221
- MT-TQ (mitochondrially encoded tRNA glutamine): OMIM 540000
- MT-TL2 (mitochondrially encoded tRNA leucine 2 (CUN)): OMIM 540000
- MT-CO2 (mitochondrially encoded cytochrome c oxidase II): OMIM 540000
- MT-TS2 (mitochondrially encoded tRNA serine 2 (AGU/C)): OMIM 540000
- MT-TF (mitochondrially encoded tRNA phenylalanine): OMIM 540000
- MT-ND6 (mitochondrially encoded NADH dehydrogenase 6): OMIM 540000
- MT-TV (mitochondrially encoded tRNA valine): OMIM 540000
- MT-TW (mitochondrially encoded tRNA tryptophan): OMIM 540000
- MT-CYB (mitochondrially encoded cytochrome b): OMIM 540000

Identifier: MESH:D017241
